Organism: Mus musculus
Source: miEAA, miRTarBase mature

microRNAs (14):
- mmu-miR-10a-5p
- mmu-miR-10b-5p
- mmu-miR-1199-5p
- mmu-miR-298-5p
- mmu-miR-339-5p
- mmu-miR-363-5p
- mmu-miR-431-5p
- mmu-miR-5135
- mmu-miR-546
- mmu-miR-669e-5p
- mmu-miR-694
- mmu-miR-706
- mmu-miR-709
- mmu-miR-876-5p

microRNA set: Polr1b
